Organism: Homo sapiens
Source: miEAA, NPInter mature

microRNAs (47):
hsa-miR-25-3p, hsa-miR-3156-5p, hsa-miR-92a-1-5p, hsa-miR-301a-3p, hsa-miR-643, hsa-miR-548d-3p, hsa-miR-1299, hsa-miR-92b-3p, hsa-miR-1301-3p, hsa-miR-498-5p, hsa-miR-19b-1-5p, hsa-miR-301b-3p, hsa-miR-18a-3p, hsa-miR-367-3p, hsa-miR-3180-3p, hsa-miR-548w, hsa-miR-561-3p, hsa-miR-410-3p, hsa-miR-374a-3p, hsa-miR-548a-5p, hsa-miR-3145-3p, hsa-miR-4295, hsa-miR-3120-3p, hsa-miR-1179, hsa-miR-454-3p,
hsa-miR-584-5p, hsa-miR-3148, hsa-miR-511-5p, hsa-miR-124-3p, hsa-miR-2113, hsa-miR-374b-3p, hsa-miR-19a-3p, hsa-miR-32-3p, hsa-miR-218-2-3p, hsa-miR-548b-3p, hsa-miR-363-3p, hsa-miR-130a-3p, hsa-miR-23b-3p, hsa-miR-654-3p, hsa-miR-23a-3p, hsa-miR-568, hsa-miR-130b-3p, hsa-miR-4303, hsa-miR-548i, hsa-miR-582-3p, hsa-miR-4317, hsa-miR-548c-3p

microRNA set: PMEPA1
